Organism: Danio rerio
Source: FishEnrichr library GO Biological Process 2018
Set type: genes annotated to a Gene Ontology biological process

Genes (10):
cetn3, ckap5, clasp2, efcab11, nde1, ndel1a, ndel1b, tppp2, tppp3, tubg1

Gene list: microtubule polymerization (GO:0046785)
